Epithelial cell_Breast_Human
Homo sapiens, Harmonizome dataset CellMarker Gene-Cell Type Associations

Epithelial cell cell from Breast tissue from Human (CL_0000066) (CellMarker)

Set type: cell type
Association: gene-cell type associations by data aggregation
Measurement: association by data aggregation

Genes (23):
CLDN12 KRT18 KRT14 EPCAM CHKA PIP ACTA2 S100A9 KRT8 CDH1 TJP1 SMN1 ETFA ALDH1A3 KRT5 ZEB1 OCLN KIT ESR1 ALCAM MCAM CXADR SDC1
